Organism: Gallus gallus
Source: Gene Ontology annotations
Aspect: biological process
Evidence codes: IEA electronic annotation

Genes annotated directly (3):
- DYNC1H1 (dynein cytoplasmic 1 heavy chain 1): involved in, IEA
- NUMA1 (nuclear mitotic apparatus protein 1): involved in, IEA
- TTL (tubulin tyrosine ligase): involved in, IEA

Further genes annotated to more specific terms (3):
BECN1, HNRNPU, KAT2B

GO term: regulation of metaphase plate congression
Any process that modulates the rate, frequency, or extent of metaphase plate congression, the alignment of chromosomes at the metaphase plate, a plane halfway between the poles of the spindle.
Identifier: GO:0090235
Synonyms: regulation of chromosome congression
Parent terms: is a regulation of localization
Regulates: regulates metaphase chromosome alignment
Child terms with annotated genes: regulation of attachment of mitotic spindle microtubules to kinetochore (3)
